Gene set: Malonyl-CoA decarboxylase deficiency
Species: Homo sapiens
Database: Enrichr library Rare Diseases AutoRIF ARCHS4 Predictions
Set type: genes associated with a disease
Resource: https://amp.pharm.mssm.edu/geneshot/

Genes (200):
A1BG, A1CF, A2M, AADAC, ABCC6, ABCG5, ABCG8, ACE2, ACOX2, ACSM2A, ACSM2B, ACSM5, ACY1, ADH1A, ADH4, ADH6, AFM, AGT, AGXT, AHSG, ALB, ALDOB, AMBP, ANG, ANGPTL3,
APOA2, APOA4, APOA5, APOB, APOC1, APOC2, APOC3, APOC4-APOC2, APOF, APOH, APOM, ASGR1, ASGR2, BHMT2, C1orf115, C4A, C4BPA, C4BPB, C5, C6, C8A, C8B, CDHR2, CDHR5, CES2,
CFB, CFI, CIDEB, CLRN3, CPB2, CPO, CREB3L3, CYB5A, CYP2C18, CYP2C8, CYP2C9, CYP2D6, CYP2E1, CYP2J2, CYP3A5, CYP4A11, CYP4A22, CYP4F12, CYP4F2, CYP8B1, DGAT1, DPEP1, DPYS, ECHDC2, ENPEP,
ENPP7, ENTPD5, EPHX2, EPS8L3, F11, F2, F5, F7, F9, FABP1, FABP2, FGA, FGB, FGG, FGL1, FMO3, FMO5, FOXA3, FTCD, G6PC1, GBA3, GJB1, GLYCTK, GPT, HAO1,
HGD, HGFAC, HNF4A, HP, HPD, HPN, HPR, HPX, HSD17B6, HYAL1, INHBC, ITIH1, ITIH2, ITIH3, ITIH4, KHK, KLB, KNG1, MAT1A, MBL2, MEP1A, MEP1B, MLXIPL, MOGAT2, MST1,
MST1P2, MTND4P20, MTTP, MYO1A, NAT2, NR1H4, NR1I2, ORM1, ORM2, OTC, PAH, PBLD, PCK1, PCK2, PIPOX, PLA2G12B, PLG, PON1, PRAP1, PROC, PRODH2, PTPRH, RAB17, RBP2, REEP6,
RGN, RP11-400G3.5, RP11-407N17.3, RP11-903H12.5, SAA4, SEC16B, SELENOP, SEMA4G, SERPINA1, SERPINA10, SERPINA11, SERPINA4, SERPINA5, SERPINA7, SERPINC1, SERPIND1, SERPINF2, SLC13A5, SLC15A1, SLC17A4, SLC22A1, SLC22A7, SLC23A1, SLC27A5, SLC28A1,
SLC2A2, SLC38A3, SLC39A5, SLC51B, SLC5A1, SLC5A9, SLC6A19, SLC7A9, SLCO1B1, SMLR1, SULT1A2, TF, TKFC, TM4SF5, TMEM176A, TMEM37, TMEM82, UGT1A1, UGT2A3, UGT2B10, UGT2B7, UROC1, VIL1, VTN, XPNPEP2
